Organism: Homo sapiens
Source: Enrichr library Rummagene signatures
Set type: gene sets mined from supplementary tables of open-access papers
Resource: https://rummagene.com/

Labelled down (283):
TUBA1A, DEPP1, ZNF608, SLC2A4, TMEM37, LFNG, PCDHB10, COL9A2, TUBA4A, TUBB4A, KRT4, PPP2R2B, IFITM2, TMEM132A, LDLRAD4, LRRC15, MAP2K6, EGLN3, GUCY1A2, SERPINF1, KLHL26, WNT5B, MAP7D2, TUBA3C, PDLIM1,
NFATC4, PCDHB11, CCN4, SMARCD3, LINC02210-CRHR1, P2RX6, IMPA2, ALDH1L2, CGB2, SLC52A2, SARDH, GRM1, CLDN4, ADGRG1, SERPINE1, FKBP7, CDC42EP5, TGFB2, FAM13C, IGLON5, SRGAP3, ABCB8, SULT1A2, ALOX5, SLC2A14,
LARGE2, GNG7, CXXC4, COL5A1, TUBA3D, KLK13, LIF, OLFML2A, LMO1, MISP, JUP, DEF6, FAM110D, PNPLA3, KCNJ8, WNT6, DDAH2, IFITM3, JPH4, CGB7, GPC2, ASS1, PCDHB9, APOL1, AJUBA,
CGB5, ECH1, DNAJB2, SH3BP5, MTUS1, LAMA4, TNNT2, SULT1A3, APOL2, OXLD1, TUBB3, PCDHB12, NUB1, ANXA8L1, ZCCHC24, TNNT1, CYTL1, CLSTN3, IGFBP5, RIPOR2, ELAPOR1, CADM3, ZCCHC18, NRN1, PALLD,
VWF, SLC52A1, KREMEN2, BMP4, RCAN2, TEX19, KBTBD3, HOXD11, SFRP4, MEIS1, NXN, RIMS3, EDN2, RUNX3, CGB8, P3H3, PCDHB8, IGFBP6, OSBPL10, LMBR1, NQO1, SERPING1, HOXD10, CA11, AQP1,
DCBLD1, EPHX2, SLC12A7, RMI2, TMEM176A, RASSF4, NUMBL, TSHZ2, AGAP3, NDRG4, C1RL, PTH2, TPST2, COL6A1, FSTL3, TTYH1, RHOB, PCDHB5, ARSI, MT2A, GLI1, ATP1A2, GSTM4, CAPSL, SLC4A2,
ANK3, TTLL1, NYNRIN, EPDR1, LPAR5, PCK2, COL1A1, TMEM130, MICU3, TRIM2, G6PD, B4GALNT4, VASN, CRHR1, AR, CERCAM, LCN2, GASK1B, NES, SULT1A1, SYT12, GSTT1, ERBB3, FBXO2, SLC16A2,
CLU, SULT1A4, EDIL3, CGREF1, MMP7, GRAMD4, TNNC1, FOXS1, GLMP, NLN, REPIN1, LBH, CAV1, ZNF786, CTXN1, HSPB1, ANXA8, STK32C, EN1, COL26A1, MT1X, CGN, MN1, BEX3, STRA6,
CAV2, PCOLCE, NRXN3, PSAPL1, ALDH3B1, CASTOR1, BCAT1, CGB1, CGB3, LHB, GRIN2A, LGR4, SERPINA3, FAM117A, BCAM, PTGIS, UBE2L6, FLVCR2, SLC2A3, PLXDC2, CXCL14, DEPTOR, TMEM255A, KIAA1755, LACTB,
PGGHG, NUDT18, PCDHB14, GSN, TRIB2, MRO, SLC29A4, REEP6, DDIT4, NIPSNAP1, ALDOC, ZCCHC12, SLC25A43, TNIK, CLIC3, OLFML3, ABCC3, PMEPA1, GALNT15, CMKLR2, SEMA3B, FZD2, PDIA4, CREB3L1, CA12,
GPR20, SLC33A2, SDC3, TNS3, ARL15, SDC2, RARRES2, JAKMIP2, PODNL1, RASGEF1A, RAB3A, MDK, CX3CL1, SALL2, SHC2, L1CAM, PLS3, SOCS1, TNNI3, NTM, CDA, SLC13A3, PCDHB13, MYL9, PAQR4,
COL9A3, FASTK, ZNF469, ADSS1, PCDHB4, TSPAN10, KRT8, ARHGEF40

Gene list: PMC6594773-aaw4640 Table S1.xlsx-wt Down list-Gene ID
Study: PMC6594773
